# negative regulation of pinocytosis (GO:0048550)

Organism: Rattus norvegicus
Source: miEAA, GO Annotations indirect mature

microRNAs (1):
- rno-miR-145-5p
